lateral lingual swelling epithelium
Mus musculus, Alliance of Genome Resources curated wild-type expression

Identifier: EMAPA:17190
Parent terms: is a lingual swelling epithelium; part of lateral lingual swelling
Aspect: anatomical structure

Genes expressed here (7):
- Bmp2 (bone morphogenetic protein 2): (TS18, RNA in situ) PMID:10330496; (TS19, RNA in situ) PMID:10330496; 1 more
- Bmp4 (bone morphogenetic protein 4): (TS19, RNA in situ) PMID:10330496; (TS18, RNA in situ) PMID:10330496; 1 more
- Fgf8 (fibroblast growth factor 8): (TS18, RNA in situ) PMID:10330496; (TS20, RNA in situ) PMID:10330496; 1 more
- Pax9 (paired box 9): (TS20, immunohistochemistry) PMID:15454262
- Shh (sonic hedgehog signaling molecule): (TS20, RNA in situ) PMID:10330496; (TS19, RNA in situ) PMID:10330496; 1 more
- Six4 (sine oculis-related homeobox 4): (TS19, RNA in situ) PMID:21978088
- Tnfrsf19 (tumor necrosis factor receptor superfamily, member 19): (TS20, RNA in situ) PMID:12972005
